Organism: Danio rerio
Source: Alliance of Genome Resources curated wild-type expression (part 3 of 3)
Aspect: zebrafish anatomy
Further genes annotated only to more specific terms: 937

Genes expressed here, continued:
- adipor1a (adiponectin receptor 1a): (Hatching:Long-pec, RNA in situ) PMID:18489000
- hmga2: (Segmentation:26+ somites, RNA in situ); (Pharyngula:Prim-5, RNA in situ); 1 more
- mtch2: (Hatching:Long-pec, RNA in situ) PMID:27468124
- adipor2 (adiponectin receptor 2): (Hatching:Long-pec, RNA in situ) PMID:18489000; (Pharyngula:Prim-25, RNA in situ) PMID:18489000
- chrm2a: (Pharyngula:Prim-25, RNA in situ); (Pharyngula:Prim-15, RNA in situ)
- tnfsf10l: (Segmentation:20-25 somites, RNA in situ); (Pharyngula:Prim-5, RNA in situ); 3 more
- rab12: (Hatching:Pec-fin, RNA in situ) PMID:20463035; (Pharyngula:Prim-5, RNA in situ) PMID:20463035; 5 more
- hey1: (Pharyngula:Prim-5, RNA in situ) PMID:20836130; (Pharyngula:Prim-5, RNA in situ); 6 more
- xirp2a: (Larval:Day 4, RNA in situ) PMID:24803652; (Larval:Protruding-mouth, RNA in situ) PMID:24803652; 2 more
- atp11c: (Larval:Protruding-mouth, RNA in situ) PMID:32344036; (Larval:Day 4, RNA in situ) PMID:32344036
- ptpra: (Larval:Protruding-mouth, RNA in situ) PMID:11731262
- meis2a: (Pharyngula:Prim-15, RNA in situ); (Pharyngula:Prim-25, RNA in situ)
- ltv1: (Pharyngula:Prim-5, RNA in situ); (Pharyngula:Prim-5, RNA in situ) PMID:34692673; 6 more
- kars1: (Hatching:Long-pec, RNA in situ) PMID:34172899
- exoc3l2b: (Pharyngula:Prim-15, RNA in situ) PMID:20463035; (Hatching:Long-pec, RNA in situ) PMID:20463035; 5 more
- emx3: (Pharyngula:Prim-25, RNA in situ); (Pharyngula:Prim-5, RNA in situ); 5 more
- kank4: (Hatching:Long-pec, RNA in situ) PMID:27292017
- fosb: (Larval:Day 4, RNA in situ) PMID:36077499
- bmpr1ba: (Pharyngula:Prim-25, RNA in situ); (Pharyngula:Prim-5, RNA in situ) PMID:25058015; 4 more
- lama4: (Hatching:Long-pec, RNA in situ); (Pharyngula:Prim-25, RNA in situ); 5 more
- foxc1a: (Hatching:Long-pec, RNA in situ) PMID:25250569; (Hatching:Long-pec, RNA in situ) PMID:30684501; 1 more
- pdgfaa: (Segmentation:14-19 somites, RNA in situ); (Hatching:Long-pec, RNA in situ) PMID:31974005; 9 more
- hapln2: (Hatching:Long-pec, RNA in situ); (Pharyngula:Prim-25, RNA in situ); 2 more
- eya2 (EYA transcriptional coactivator and phosphatase 2): (Pharyngula:Prim-5, RNA in situ); (Segmentation:26+ somites, RNA in situ); 4 more
- nop16: (Pharyngula:Prim-25, RNA in situ); (Pharyngula:Prim-15, RNA in situ); 2 more
- nup43: (Pharyngula:Prim-25, RNA in situ); (Pharyngula:Prim-5, RNA in situ); 3 more
- caspa: (Larval:Day 4, RNA in situ) PMID:29791492; (Larval:Protruding-mouth, RNA in situ) PMID:12464617; 3 more
- arhgap28: (Pharyngula:High-pec, RNA in situ); (Hatching:Long-pec, RNA in situ)
- foxe1: (Larval:Protruding-mouth, RNA in situ) PMID:25652407; (Larval:Protruding-mouth, RNA in situ) PMID:36994096; 2 more
- notch3: (Hatching:Long-pec, RNA in situ) PMID:28385905
- dlx2a: (Pharyngula:Prim-15, RNA in situ) PMID:24040141; (Hatching:Long-pec, RNA in situ) PMID:29353058; 93 more
- fbn3: (Larval:Protruding-mouth, RNA in situ) PMID:27265864; (Hatching:Pec-fin, RNA in situ) PMID:27265864
- sema3d: (Pharyngula:Prim-25, RNA in situ); (Pharyngula:Prim-25, RNA in situ) PMID:9915572; 8 more
- ednraa: (Pharyngula:Prim-5, RNA in situ) PMID:17166927; (Pharyngula:Prim-15, RNA in situ) PMID:17166927
- im:7160421: (Pharyngula:Prim-15, RNA in situ); (Hatching:Long-pec, RNA in situ); 2 more
- gmds: (Larval:Protruding-mouth, RNA in situ) PMID:34400136; (Hatching:Long-pec, RNA in situ) PMID:34400136
- kcnab1a: (Pharyngula:Prim-15, RNA in situ); (Pharyngula:Prim-25, RNA in situ)
- rpf2: (Hatching:Long-pec, RNA in situ); (Pharyngula:Prim-15, RNA in situ); 5 more
- twist1b (twist family bHLH transcription factor 1b): (Larval:Protruding-mouth, RNA in situ) PMID:19565261; (Hatching:Long-pec, RNA in situ) PMID:19565261
- pard6gb: (Pharyngula:Prim-25, RNA in situ); (Pharyngula:Prim-5, RNA in situ); 5 more
- vwa1: (Pharyngula:Prim-5, RNA in situ) PMID:33015062; (Segmentation:20-25 somites, RNA in situ) PMID:33015062
- arnt2: (Larval:Protruding-mouth, RNA in situ) PMID:12151636
- pitx2: (Pharyngula:Prim-5, RNA in situ) PMID:22303467; (Hatching:Long-pec, RNA in situ) PMID:22303467; 4 more
- scfd1: (Larval:Day 4, RNA in situ) PMID:27851892; (Hatching:Long-pec, RNA in situ) PMID:27851892; 1 more
- cspg4: (Larval:Day 4, RNA in situ) PMID:32240230; (Pharyngula:Prim-5, RNA in situ) PMID:32240230
- im:7148882: (Pharyngula:High-pec, RNA in situ); (Larval:Day 5, RNA in situ); 3 more
- fgfr1b: (Pharyngula:Prim-15, RNA in situ); (Hatching:Long-pec, RNA in situ); 6 more
- pbx1a: (Hatching:Long-pec, RNA in situ); (Pharyngula:Prim-25, RNA in situ); 2 more
- ptp4a1: (Hatching:Long-pec, RNA in situ) PMID:23641863; (Pharyngula:Prim-25, RNA in situ) PMID:23641863; 1 more
- wnt5b (wingless-type MMTV integration site family, member 5b): (Pharyngula:High-pec, RNA in situ); (Segmentation:14-19 somites, RNA in situ); 9 more
- fanca: (Hatching:Long-pec, RNA in situ) PMID:19101574; (Larval:Protruding-mouth, RNA in situ) PMID:19101574
- msx2a: (Hatching:Long-pec, RNA in situ); (Pharyngula:High-pec, RNA in situ)
- plxnb2a.1: (Larval:Day 4, RNA in situ) PMID:20737504; (Hatching:Long-pec, RNA in situ) PMID:20737504; 1 more
- lpla (lipoprotein lipase a): (Segmentation:26+ somites, RNA in situ); (Pharyngula:High-pec, RNA in situ); 3 more
- grhl3: (Larval:Day 4, RNA in situ) PMID:24915580
- cygb2: (Larval:Day 4, RNA in situ) PMID:33358912
- lnx2b (ligand of numb-protein X 2b): (Hatching:Long-pec, RNA in situ) PMID:19668196
- tenm3: (Segmentation:20-25 somites, RNA in situ) PMID:10495292; (Pharyngula:Prim-25, RNA in situ) PMID:10495292
- tgfbr2b: (Pharyngula:Prim-5, RNA in situ) PMID:28746880; (Hatching:Long-pec, RT-PCR) PMID:23091072
- smc2: (Larval:Day 4, RNA in situ) PMID:34572426; (Larval:Protruding-mouth, RNA in situ) PMID:34572426
- myod1: (Hatching:Long-pec, RNA in situ) PMID:26657540; (Larval:Protruding-mouth, RNA in situ) PMID:26657540; 1 more
- barx1 (BARX homeobox 1): (Hatching:Long-pec, RNA in situ) PMID:38255806; (Hatching:Long-pec, RNA in situ) PMID:38970771; 13 more
- smad2: (Hatching:Long-pec, RT-PCR) PMID:23091072; (Pharyngula:Prim-15, RNA in situ) PMID:23091072
- sh2b1: (Larval:Day 5, RNA in situ) PMID:40915553; (Larval:Day 4, RNA in situ) PMID:40915553; 1 more
- mycla: (Larval:Protruding-mouth, RNA in situ) PMID:17553562; (Pharyngula:Prim-5, RNA in situ) PMID:17553562; 1 more
- efnb3b: (Pharyngula:High-pec, RNA in situ); (Hatching:Long-pec, RNA in situ)
- tmtc2a: (Segmentation:20-25 somites, RNA in situ); (Segmentation:26+ somites, RNA in situ); 1 more
- jam2b: (Segmentation:20-25 somites, RNA in situ); (Pharyngula:Prim-5, RNA in situ); 1 more
- vegfaa: (Larval:Day 4, RNA in situ) PMID:17698971
- ptmaa (prothymosin alpha a): (Larval:Protruding-mouth, RNA in situ) PMID:20012190; (Larval:Protruding-mouth, RNA in situ) PMID:18351673; 5 more
- tgfbr2a (transforming growth factor beta receptor 2a): (Pharyngula:Prim-5, RNA in situ) PMID:28746880
- col12a1a: (Larval:Protruding-mouth, immunohistochemistry) PMID:18983916
- sb:eu285: (Pharyngula:Prim-15, RNA in situ); (Pharyngula:Prim-25, RNA in situ); 5 more
- orc6: (Pharyngula:High-pec, RNA in situ); (Pharyngula:Prim-25, RNA in situ); 2 more
- ddc: (Hatching:Long-pec, RNA in situ); (Pharyngula:Prim-25, RNA in situ); 2 more
- nav2b (neuron navigator 2b): (Segmentation:20-25 somites, RNA in situ); (Pharyngula:Prim-5, RNA in situ); 6 more
- fzd6: (Larval:Day 4, RNA in situ) PMID:19595791; (Larval:Protruding-mouth, RNA in situ) PMID:19595791; 1 more
- mmp14a: (Hatching:Long-pec, RNA in situ) PMID:23326364; (Larval:Protruding-mouth, RNA in situ) PMID:23326364
- ddr2b: (Larval:Protruding-mouth, RNA-seq) PMID:42323896; (Larval:Day 5, RNA-seq) PMID:42323896
- pitpnc1b: (Pharyngula:Prim-5, RNA in situ) PMID:30089250; (Hatching:Long-pec, RNA in situ) PMID:30089250
- esrra: (Hatching:Long-pec, RNA in situ) PMID:26657540; (Hatching:Long-pec, RNA in situ); 3 more
- msx1a: (Pharyngula:Prim-15, RNA in situ) PMID:25058015; (Pharyngula:Prim-5, RNA in situ) PMID:25058015; 1 more
- phox2bb: (Hatching:Long-pec, RNA in situ) PMID:37239446
- foxa2: (Hatching:Long-pec, RNA in situ) PMID:9053309
- f10: (Larval:Day 5, RNA in situ) PMID:28576875
- dlx3b: (Larval:Protruding-mouth, RNA in situ) PMID:34934055; (Pharyngula:High-pec, RNA in situ); 21 more
- bmp2b: (Hatching:Pec-fin, RNA in situ) PMID:17073935; (Larval:Protruding-mouth, RNA in situ) PMID:36332886; 1 more
- ppm1g: (Pharyngula:Prim-5, RNA in situ) PMID:23723158; (Hatching:Long-pec, RNA in situ) PMID:23723158
- nop58: (Segmentation:20-25 somites, RNA in situ); (Pharyngula:Prim-25, RNA in situ); 3 more
- kcnj1a.1: (Larval:Protruding-mouth, RNA in situ) PMID:34558132; (Hatching:Long-pec, RNA in situ) PMID:34558132
- hoxd3a: (Larval:Protruding-mouth, RNA in situ) PMID:20498049
- gfra3: (Pharyngula:Prim-15, RNA in situ) PMID:21490065; (Hatching:Long-pec, RNA in situ) PMID:21490065
- ncam1a: (Pharyngula:High-pec, RNA in situ); (Hatching:Long-pec, RNA in situ)
- rhoub: (Segmentation:26+ somites, RNA in situ); (Segmentation:20-25 somites, RNA in situ); 5 more
- eif4eb: (Hatching:Long-pec, RNA in situ); (Pharyngula:High-pec, RNA in situ); 2 more
- mycn: (Pharyngula:Prim-5, RNA in situ) PMID:17553562; (Hatching:Long-pec, RNA in situ) PMID:17553562; 2 more
- frzb: (Hatching:Long-pec, RNA in situ) PMID:23806211
- thbs3a: (Larval:Day 5, RNA in situ); (Pharyngula:Prim-15, RNA in situ); 1 more
- dlx1a: (Pharyngula:Prim-5, RNA in situ); (Larval:Day 4, RNA in situ) PMID:30539698; 9 more
- vgll4a: (Pharyngula:Prim-25, RNA in situ) PMID:29454044; (Hatching:Long-pec, RNA in situ) PMID:29454044
- hif1al2: (Larval:Day 4, RNA in situ) PMID:27222589
- tal1: (Pharyngula:Prim-25, RNA in situ) PMID:31974005; (Segmentation:26+ somites, RNA in situ); 4 more
- hoxb4a: (Pharyngula:Prim-25, RNA in situ); (Pharyngula:Prim-15, RNA in situ); 5 more
- fscn1a: (Pharyngula:Prim-5, RNA in situ) PMID:25607881
- igf2a: (Hatching:Long-pec, RNA in situ) PMID:24929032
- aamp: (Pharyngula:Prim-15, RNA in situ); (Pharyngula:Prim-5, RNA in situ); 5 more
- fli1: (Pharyngula:Prim-5, RNA in situ) PMID:22589745
- ddb1: (Larval:Protruding-mouth, RNA in situ) PMID:26225764
- smad6b (SMAD family member 6b): (Pharyngula:Prim-15, RNA in situ); (Hatching:Long-pec, RNA in situ); 2 more
- dync2li1: (Pharyngula:Prim-25, RNA in situ); (Hatching:Long-pec, RNA in situ); 5 more
- st8sia6: (Segmentation:10-13 somites, RNA in situ) PMID:30709055; (Pharyngula:Prim-5, RNA in situ) PMID:30709055
- flrt3: (Segmentation:26+ somites, RNA in situ); (Pharyngula:Prim-25, RNA in situ); 5 more
- hapln1a: (Hatching:Pec-fin, RNA in situ) PMID:19267601; (Pharyngula:Prim-5, RNA in situ) PMID:19267601; 3 more
- bbc3: (Hatching:Long-pec, RNA in situ) PMID:31492028; (Larval:Protruding-mouth, RNA in situ) PMID:31492028; 1 more
- tbc1d10ab: (Pharyngula:Prim-5, RNA in situ) PMID:34843939; (Larval:Protruding-mouth, RNA in situ) PMID:34843939; 3 more
- hoxa4a: (Larval:Protruding-mouth, RNA in situ) PMID:42201244; (Larval:Day 6, RNA in situ) PMID:42201244; 3 more
- prdm5: (Hatching:Pec-fin, RNA in situ) PMID:23109401; (Pharyngula:Prim-15, RNA in situ) PMID:23109401; 1 more
- kcnj14 (potassium inwardly rectifying channel subfamily J member 14): (Larval:Protruding-mouth, RNA in situ) PMID:34558132
- itga3b (integrin subunit alpha 3b): (Hatching:Long-pec, RNA in situ) PMID:20419147
- vgll2a: (Hatching:Long-pec, RNA in situ) PMID:30073783
- hoxb5b: (Larval:Protruding-mouth, RNA in situ) PMID:18832391
- bmpr1bb: (Pharyngula:Prim-5, RNA in situ) PMID:25058015; (Pharyngula:Prim-15, RNA in situ) PMID:25058015
- mn1b: (Pharyngula:Prim-25, RNA in situ); (Hatching:Long-pec, RNA in situ); 5 more
- tpbg: (Segmentation:20-25 somites, RNA in situ); (Pharyngula:Prim-15, RNA in situ); 5 more
- prickle1b: (Pharyngula:Prim-15, RNA in situ); (Pharyngula:Prim-5, RNA in situ); 6 more
- dspb: (Larval:Protruding-mouth, RNA in situ) PMID:29522173; (Larval:Day 4, RNA in situ) PMID:29522173; 1 more
- gli2a: (Hatching:Long-pec, RNA in situ); (Pharyngula:Prim-25, RNA in situ); 2 more
- sema3aa: (Pharyngula:Prim-25, RNA in situ) PMID:17699608; (Pharyngula:Prim-5, RNA in situ) PMID:10386838; 1 more
- pycard: (Larval:Protruding-mouth, RNA in situ) PMID:12464617; (Hatching:Long-pec, RNA in situ) PMID:12464617
- hdac4: (Larval:Protruding-mouth, RNA in situ) PMID:22676467
- khdrbs1a: (Larval:Protruding-mouth, RNA in situ) PMID:29354154; (Hatching:Long-pec, RNA in situ) PMID:29354154
- mir27a (microRNA 27a): (Pharyngula:Prim-15, RNA in situ) PMID:28625871; (Larval:Day 4, RNA in situ) PMID:28625871; 1 more
- vwf: (Larval:Day 4, RNA in situ) PMID:23049555
- sp7 (Sp7 transcription factor): (Juvenile:Days 45-89, RT-PCR) PMID:40574420; (Larval:Day 4, RNA in situ) PMID:22253766
- thbs1b: (Hatching:Long-pec, RNA in situ); (Segmentation:20-25 somites, RNA in situ); 5 more
- prrx1b: (Pharyngula:Prim-25, RNA in situ) PMID:27058748
- atoh8: (Larval:Protruding-mouth, RNA in situ) PMID:40152384; (Hatching:Long-pec, RNA in situ) PMID:40152384
- mef2d (myocyte enhancer factor 2d): (Hatching:Long-pec, RNA in situ) PMID:20652955
- cib1: (Pharyngula:High-pec, RNA in situ); (Hatching:Long-pec, RNA in situ)
- col5a2a: (Hatching:Long-pec, RNA in situ); (Pharyngula:High-pec, RNA in situ)
- rxrga: (Segmentation:26+ somites, RNA in situ); (Pharyngula:Prim-15, RNA in situ); 3 more
- sox2: (Larval:Protruding-mouth, RNA in situ) PMID:30358936
- nog3: (Hatching:Long-pec, RNA in situ) PMID:23410941; (Pharyngula:High-pec, RNA in situ) PMID:23410941; 3 more
- abce1: (Pharyngula:High-pec, RNA in situ); (Hatching:Long-pec, RNA in situ); 2 more
- pes1: (Larval:Protruding-mouth, RNA in situ) PMID:8985183
- gnav1: (Pharyngula:Prim-5, RNA in situ) PMID:38727814; (Hatching:Long-pec, RNA in situ) PMID:38727814
- cited2 (Cbp/p300 interacting transactivator with ED-rich tail 2): (Hatching:Long-pec, RNA in situ); (Pharyngula:Prim-5, RNA in situ); 6 more
- dcn: (Hatching:Long-pec, RNA in situ) PMID:19211552
- fzd2: (Hatching:Long-pec, RNA in situ) PMID:19595791; (Larval:Day 4, RNA in situ) PMID:19595791; 1 more
- pdgfrb: (Pharyngula:Prim-25, RNA in situ) PMID:26971580
- sulf2a: (Hatching:Pec-fin, RNA in situ) PMID:20981828
- si:dkey-42i9.4: (Pharyngula:Prim-25, RNA in situ); (Pharyngula:Prim-15, RNA in situ); 3 more
- pax2a: (Segmentation:14-19 somites, RNA in situ) PMID:15604103; (Pharyngula:Prim-5, RNA in situ) PMID:15604103
- foxo1a: (Hatching:Long-pec, RNA in situ) PMID:17993506
- fignl1: (Hatching:Long-pec, RNA in situ) PMID:33069857
- hif1ab: (Larval:Day 4, RNA in situ) PMID:27222589; (Larval:Protruding-mouth, RNA in situ) PMID:27222589
- gata2a (GATA binding protein 2a): (Pharyngula:High-pec, RNA in situ); (Hatching:Long-pec, RNA in situ)
- im:7159607: (Hatching:Long-pec, RNA in situ); (Pharyngula:High-pec, RNA in situ)
- gpc1b: (Segmentation:20-25 somites, RNA in situ); (Segmentation:26+ somites, RNA in situ); 1 more
- uacab: (Larval:Day 5, RNA in situ); (Hatching:Long-pec, RNA in situ); 6 more
- myca: (Larval:Protruding-mouth, RNA in situ) PMID:17553562; (Hatching:Long-pec, RNA in situ) PMID:17553562; 1 more
- lratb.1: (Segmentation:26+ somites, RNA in situ); (Pharyngula:Prim-25, RNA in situ); 3 more
- rgmd (RGM domain family, member D): (Hatching:Long-pec, RNA in situ) PMID:21283739
- cdk5rap3: (Pharyngula:Prim-5, RNA in situ) PMID:21523853; (Hatching:Long-pec, RNA in situ) PMID:21523853; 1 more
- lef1: (Hatching:Long-pec, RNA in situ) PMID:38255806
- pi4kaa: (Hatching:Long-pec, RNA in situ) PMID:19887586; (Pharyngula:Prim-25, RNA in situ) PMID:19887586
- fbln8: (Larval:Protruding-mouth, RNA in situ) PMID:24694933
- dlx4a: (Hatching:Long-pec, RNA in situ) PMID:22303467; (Hatching:Long-pec, RNA in situ); 12 more
- nsmce4a: (Pharyngula:Prim-25, RNA in situ); (Pharyngula:Prim-15, RNA in situ); 3 more
- s1pr2: (Hatching:Long-pec, RNA in situ); (Pharyngula:Prim-5, RNA in situ); 6 more
- ece1: (Pharyngula:Prim-25, RNA in situ) PMID:28109039; (Pharyngula:Prim-5, RNA in situ) PMID:28109039
- ascl1a: (Hatching:Pec-fin, RNA in situ) PMID:21791527
- efnb2a: (Hatching:Long-pec, RNA in situ); (Pharyngula:High-pec, RNA in situ); 6 more
- dre-mir-462: (Larval:Day 5, RNA in situ) PMID:26265472
- abcc4: (Pharyngula:Prim-25, RNA in situ) PMID:25173977; (Hatching:Long-pec, RNA in situ) PMID:25173977
- isl1a: (Pharyngula:Prim-25, RNA in situ); (Pharyngula:Prim-25, RNA in situ) PMID:20946666; 8 more
- myclb: (Larval:Protruding-mouth, RNA in situ) PMID:17553562; (Hatching:Long-pec, RNA in situ) PMID:17553562; 1 more
- tp73: (Pharyngula:Prim-25, RNA in situ) PMID:15541366; (Pharyngula:Prim-25, RNA in situ); 16 more
- fzd7a: (Larval:Day 4, RNA in situ) PMID:19595791; (Pharyngula:Prim-25, RNA in situ); 9 more
- brd2b (bromodomain containing 2b): (Pharyngula:High-pec, RNA in situ) PMID:18402692
- kcnj2b: (Hatching:Long-pec, RNA in situ) PMID:34558132; (Larval:Protruding-mouth, RNA in situ) PMID:34558132
- gle1: (Hatching:Long-pec, RNA in situ) PMID:22357925; (Larval:Protruding-mouth, RNA in situ) PMID:22357925
- col2a1b: (Larval:Day 4, RNA in situ) PMID:21723274; (Larval:Protruding-mouth, RNA in situ) PMID:21723274
- brd2a: (Hatching:Pec-fin, RNA in situ) PMID:18402692; (Pharyngula:High-pec, RNA in situ) PMID:18402692
- foxn1 (forkhead box N1): (Larval:Protruding-mouth, RNA in situ) PMID:16888008
- grna.2: (Larval:Protruding-mouth, RNA in situ) PMID:16277664
- hoxb3a: (Larval:Protruding-mouth, RNA in situ) PMID:20498049; (Pharyngula:Prim-15, RNA in situ) PMID:10985854
- sparc: (Larval:Protruding-mouth, RNA in situ) PMID:18430553
- fgf19: (Pharyngula:Prim-15, RNA in situ); (Pharyngula:Prim-25, RNA in situ); 3 more
- sim2: (Segmentation:26+ somites, RNA in situ); (Pharyngula:High-pec, RNA in situ); 5 more
- raraa (retinoic acid receptor, alpha a): (Pharyngula:Prim-15, RNA in situ); (Segmentation:20-25 somites, RNA in situ); 6 more
- tle3b: (Pharyngula:Prim-5, RNA in situ); (Pharyngula:Prim-25, RNA in situ); 5 more
- tbx2b: (Pharyngula:Prim-5, RNA in situ) PMID:31488564
- slc13a3: (Pharyngula:Prim-5, RNA in situ) PMID:21873665
- dnmt3bb.1: (Larval:Day 4, RNA in situ) PMID:24123478; (Larval:Day 4, RNA in situ) PMID:24509247; 6 more
- tp63: (Pharyngula:Prim-25, RNA in situ); (Segmentation:26+ somites, RNA in situ); 3 more
- foxl2b: (Hatching:Long-pec, RNA in situ) PMID:36341978; (Pharyngula:Prim-5, RNA in situ) PMID:36341978; 2 more
- zfhx3b: (Hatching:Long-pec, RNA in situ); (Pharyngula:High-pec, RNA in situ)
- tcima (transcriptional and immune response regulator a): (Pharyngula:Prim-5, RNA in situ); (Pharyngula:Prim-25, RNA in situ); 4 more
- pdgfab (platelet-derived growth factor alpha polypeptide b): (Hatching:Long-pec, RNA in situ) PMID:31974005; (Pharyngula:Prim-25, RNA in situ) PMID:31974005; 2 more
- pth2: (Segmentation:20-25 somites, RNA in situ); (Hatching:Long-pec, RNA in situ); 5 more
- mych: (Larval:Protruding-mouth, RNA in situ) PMID:17553562; (Pharyngula:Prim-5, RNA in situ) PMID:17553562; 1 more
- dyrk1aa: (Pharyngula:Prim-25, RNA in situ) PMID:29127398; (Pharyngula:Prim-5, RNA in situ) PMID:29127398
- tnfrsf1b: (Larval:Protruding-mouth, RNA in situ) PMID:24567948; (Larval:Protruding-mouth, RNA in situ) PMID:33806930; 3 more
- pdcd11: (Segmentation:20-25 somites, RNA in situ); (Pharyngula:Prim-5, RNA in situ); 5 more
- shha: (Hatching:Long-pec, RNA in situ) PMID:34518536; (Hatching:Long-pec, RNA in situ) PMID:9053309
- bmper: (Pharyngula:Prim-15, RNA in situ) PMID:19007769; (Segmentation:14-19 somites, RNA in situ) PMID:19007769
- ponzr1: (Larval:Protruding-mouth, RNA in situ) PMID:22274699
- msna: (Hatching:Long-pec, RNA in situ); (Pharyngula:High-pec, RNA in situ); 2 more
- efna5b (ephrin A5b): (Pharyngula:Prim-15, RNA in situ); (Pharyngula:Prim-25, RNA in situ); 2 more
- nle1: (Pharyngula:Prim-5, RNA in situ); (Hatching:Long-pec, RNA in situ); 5 more
- phlda2: (Pharyngula:Prim-15, RNA in situ); (Pharyngula:High-pec, RNA in situ); 2 more
- ppargc1a: (Pharyngula:High-pec, RNA in situ); (Hatching:Long-pec, RNA in situ)
- dscc1: (Segmentation:26+ somites, RNA in situ); (Pharyngula:Prim-5, RNA in situ); 3 more
- col11a1a (collagen, type XI, alpha 1a): (Hatching:Pec-fin, RNA in situ) PMID:32872105
- fgf24: (Hatching:Long-pec, RNA in situ) PMID:19562753; (Segmentation:20-25 somites, RNA in situ) PMID:21787766; 7 more
- khdrbs1b: (Larval:Protruding-mouth, RNA in situ) PMID:29354154; (Hatching:Long-pec, RNA in situ) PMID:29354154
- msx1b: (Larval:Protruding-mouth, RNA in situ) PMID:19948063
- ret (ret proto-oncogene receptor tyrosine kinase): (Pharyngula:Prim-5, RNA in situ) PMID:21490065; (Segmentation:20-25 somites, RNA in situ) PMID:21490065; 1 more
- crestin: (Pharyngula:Prim-5, RNA in situ) PMID:23422196; (Hatching:Long-pec, RNA in situ) PMID:20529560
- st3gal4: (Hatching:Long-pec, RNA in situ) PMID:25534026; (Pharyngula:Prim-5, RNA in situ) PMID:25534026; 1 more
- plagl2: (Pharyngula:Prim-25, RNA in situ) PMID:16378757; (Hatching:Long-pec, RNA in situ) PMID:16378757
- mdm2: (Hatching:Long-pec, RNA in situ) PMID:31492028; (Larval:Protruding-mouth, RNA in situ) PMID:31492028; 2 more
- ms4a17a.5: (Hatching:Long-pec, RNA in situ); (Pharyngula:Prim-5, RNA in situ); 5 more
- smad9: (Pharyngula:Prim-25, RNA in situ); (Hatching:Long-pec, RNA in situ); 5 more
- nkx3.3: (Hatching:Long-pec, RNA in situ) PMID:31597731
- eed: (Hatching:Long-pec, RNA in situ) PMID:29985950; (Larval:Protruding-mouth, RNA in situ) PMID:29985950
- ppp3r1b: (Larval:Protruding-mouth, RNA in situ) PMID:20652955; (Hatching:Long-pec, RNA in situ) PMID:20652955
- kcnj12a: (Hatching:Long-pec, RNA in situ) PMID:34558132
- osbpl2b: (Larval:Day 4, RNA in situ) PMID:27063776
- hspa4b: (Hatching:Long-pec, RNA in situ) PMID:21557452; (Larval:Protruding-mouth, RNA in situ) PMID:21557452
- pkd1a: (Hatching:Long-pec, RNA in situ) PMID:20335443; (Larval:Protruding-mouth, RNA in situ) PMID:20335443
- stk25a: (Pharyngula:Prim-25, RNA in situ); (Segmentation:26+ somites, RNA in situ); 6 more
- tg: (Larval:Day 6, RNA in situ) PMID:27311711; (Hatching:Long-pec, RNA in situ) PMID:27311711; 1 more
- rhag: (Larval:Day 5, RNA in situ)
- nr5a2: (Larval:Protruding-mouth, RNA in situ) PMID:28642062; (Pharyngula:Prim-25, RNA in situ); 5 more
- cisha (cytokine inducible SH2 containing protein a): (Pharyngula:High-pec, RNA in situ); (Segmentation:26+ somites, RNA in situ); 5 more
- foxd1: (Hatching:Long-pec, RNA in situ); (Pharyngula:Prim-25, RNA in situ); 5 more
- cd248a: (Larval:Day 5, RNA in situ) PMID:36119065; (Hatching:Long-pec, RNA in situ) PMID:36119065; 2 more
- wdr43: (Larval:Protruding-mouth, RNA in situ) PMID:24497835; (Hatching:Long-pec, RNA in situ) PMID:24497835
- dlx5a: (Hatching:Long-pec, RNA in situ); (Segmentation:20-25 somites, RNA in situ); 15 more
- fermt1: (Hatching:Long-pec, RNA in situ) PMID:23549420; (Larval:Protruding-mouth, RNA in situ) PMID:23549420
- gng8: (Segmentation:20-25 somites, RNA in situ); (Segmentation:26+ somites, RNA in situ); 2 more
- cnfn: (Segmentation:26+ somites, RNA in situ); (Segmentation:20-25 somites, RNA in situ); 5 more
- dnmt3aa: (Hatching:Long-pec, RNA in situ) PMID:24509247; (Larval:Protruding-mouth, RNA in situ) PMID:24509247; 1 more
- mir133b: (Pharyngula:Prim-15, RNA in situ) PMID:27471470
- hhip: (Hatching:Long-pec, RNA in situ) PMID:19540935
- cacnb4b: (Larval:Protruding-mouth, RNA in situ) PMID:18682574
- gata2b: (Pharyngula:High-pec, RNA in situ); (Hatching:Long-pec, RNA in situ)
- jag1b: (Pharyngula:Prim-15, RNA in situ) PMID:25058015; (Pharyngula:Prim-25, RNA in situ) PMID:27058748; 4 more
- sar1b: (Larval:Protruding-mouth, RNA in situ) PMID:25559265; (Larval:Day 4, RNA in situ) PMID:25559265
- phc2a (polyhomeotic homolog 2a (Drosophila)): (Larval:Protruding-mouth, RNA in situ) PMID:29985950; (Hatching:Long-pec, RNA in situ) PMID:29985950
- etsrp: (Pharyngula:Prim-25, RNA in situ) PMID:31974005
- fgfrl1a: (Pharyngula:Prim-15, RNA in situ); (Segmentation:20-25 somites, RNA in situ); 5 more
- emx2: (Pharyngula:Prim-25, RNA in situ); (Pharyngula:Prim-15, RNA in situ); 5 more
- zeb1b: (Pharyngula:Prim-25, RNA in situ); (Hatching:Long-pec, RNA in situ); 2 more
- atf5a: (Larval:Protruding-mouth, RNA in situ) PMID:27851892
- swap70b: (Pharyngula:High-pec, RNA in situ) PMID:24177263
- iqgap3: (Hatching:Long-pec, RNA in situ) PMID:26286209
- bmp5: (Larval:Protruding-mouth, RNA in situ) PMID:27790787; (Hatching:Long-pec, RNA in situ) PMID:27790787
- foxa3: (Pharyngula:Prim-25, RNA in situ) PMID:16921498; (Pharyngula:High-pec, RNA in situ) PMID:16921498; 1 more
- rcn1: (Pharyngula:High-pec, RNA in situ); (Hatching:Long-pec, RNA in situ)
- nrp2b: (Pharyngula:Prim-5, RNA in situ) PMID:30073783
- fgfr1a: (Hatching:Pec-fin, RNA in situ) PMID:23850987; (Segmentation:26+ somites, RNA in situ); 9 more
- mllt3: (Hatching:Long-pec, RNA in situ) PMID:35429189
- aldh7a1: (Pharyngula:Prim-25, RNA in situ) PMID:25004007
- wwtr1: (Hatching:Pec-fin, RNA in situ) PMID:26478012; (Hatching:Long-pec, RNA in situ) PMID:26478012; 2 more
- plcb3: (Pharyngula:Prim-15, RNA in situ); (Pharyngula:Prim-25, RNA in situ); 6 more
- dnmt3ba: (Hatching:Long-pec, RNA in situ) PMID:24123478; (Larval:Protruding-mouth, RNA in situ) PMID:24123478; 1 more
- wdr37: (Larval:Protruding-mouth, RNA in situ) PMID:31327510
- erg: (Pharyngula:Prim-25, RNA in situ) PMID:19027849
- igfbp5b: (Larval:Day 5, RNA in situ); (Hatching:Long-pec, RNA in situ) PMID:20081093; 7 more
- cdc42ep5 (CDC42 effector protein 5): (Pharyngula:High-pec, RNA in situ); (Pharyngula:Prim-25, RNA in situ); 2 more
- borcs8: (Hatching:Long-pec, RNA in situ) PMID:20652955
- vangl2: (Larval:Protruding-mouth, RNA in situ) PMID:26459057; (Hatching:Long-pec, RNA in situ) PMID:26459057
- ezh2: (Larval:Protruding-mouth, RNA in situ) PMID:29985950; (Hatching:Long-pec, RNA in situ) PMID:29985950
- ncoa3: (Segmentation:14-19 somites, RNA in situ)
- leo1: (Segmentation:20-25 somites, RNA in situ) PMID:20178782; (Segmentation:10-13 somites, RNA in situ) PMID:20178782; 1 more
- fgf10a: (Pharyngula:High-pec, RNA in situ); (Pharyngula:Prim-15, RNA in situ); 8 more
- runx2a: (Juvenile:Days 45-89, RT-PCR) PMID:40574420; (Hatching:Pec-fin, RNA in situ) PMID:24040141
- ier2a: (Pharyngula:Prim-25, RNA in situ) PMID:19164561
- l1camb: (Pharyngula:Prim-15, expression assay) PMID:21073867; (Pharyngula:Prim-15, RNA in situ) PMID:21073867

Structure: pharyngeal arch
One of a series of paired bony or cartilaginous arches that develop along the lateral walls of the foregut. The pharyngeal arches have developmental contributions from endoderm, mesoderm, and neural crest cells and are separated by anterior lateral endoderm out-pockets known as pharyngeal pouches. There are seven pharyngeal arches.
Identifier: ZFA:0001306
Synonyms: pharyngeal arches
Parent terms: is a multi-tissue structure; part of head
Child terms with annotated genes: pharyngeal pouch (86); pharyngeal musculature (74); pharyngeal arch 2 (211); pharyngeal arch 1 (363); pharyngeal arch 3-7 (995); pharyngeal vasculature (49)
